Organism: Xenopus laevis
Source: Alliance of Genome Resources disease annotations
Evidence codes: IEA electronic annotation

Associated genes (11):
- dot1l.L (DOT1-like histone H3K79 methyltransferase L homeolog): implicated via orthology, IEA based on DOT1L (Hsa)
- dot1l.S (DOT1-like histone H3K79 methyltransferase S homeolog): implicated via orthology, IEA based on DOT1L (Hsa)
- gabbr2.S (gamma-aminobutyric acid (GABA) B receptor, 2 S homeolog): implicated via orthology, IEA based on GABBR2 (Hsa)
- mrtfb.L (myocardin related transcription factor B L homeolog): implicated via orthology, IEA based on MRTFB (Hsa)
- mrtfb.S (myocardin related transcription factor B S homeolog): implicated via orthology, IEA based on MRTFB (Hsa)
- pcgf2.L (polycomb group ring finger 2 L homeolog): implicated via orthology, IEA based on PCGF2 (Hsa)
- pcgf2.S (polycomb group ring finger 2 S homeolog): implicated via orthology, IEA based on PCGF2 (Hsa)
- prpf19.L (pre-mRNA processing factor 19 L homeolog): implicated via orthology, IEA based on PRPF19 (Hsa)
- prpf19.S (pre-mRNA processing factor 19 S homeolog): implicated via orthology, IEA based on PRPF19 (Hsa)
- tmem208.L (transmembrane protein 208 L homeolog): implicated via orthology, IEA based on TMEM208 (Hsa)
- tmem208.S (transmembrane protein 208 S homeolog): implicated via orthology, IEA based on TMEM208 (Hsa)

Further genes annotated to more specific terms (115):
aff2.L aff2.S anapc7.L anapc7.S ap1s2.L ap1s2.S arhgef2.L arhgef2.S arx.L arx.S atp6ap2.L atp6ap2.S atrx.L atrx.S cask.L cask.S clcn4.L clcn4.S cnksr2.L cnksr2.S cul4b.L cul4b.S ddx3x.L ddx3x.S dhcr24.L
dhcr24.S dhdds.L dhdds.S dnmt3a.L dnmt3a.S eif2s3.L eif2s3.S fam50a.L fam50a.S fgd1.L fgd1.S foxp1.L foxp1.S fryl.L fryl.S glra2.L glra2.S gria3.L gria3.S hdac8.L hs6st2.L hs6st2.S hsd17b10.L hsd17b10.S huwe1.L
huwe1.S igbp1.L iqsec2.L iqsec2.S kdm5c.L kdm5c.S las1l.L las1l.S mast1.L mast1.S mecp2.L mecp2.S med12.L med13l.L med13l.S nkap.L nkap.S nono.L nr2f1.L nr2f1.S nrxn1.L nrxn1.S ophn1.L phf6.L phf6.S
phf8.L phf8.S pitx2.L pitx2.S pola1.S prps1.L rab3gap2.L rbmx.L rbmx.S rlim.L rlim.S rpl10.L rpl10.S scaf4.L scaf4.S slc9a6.L slc9a7.L slc9a7.S sms.L stag2.L stag2.S taf1.L thoc2.L thoc2.S ube2a.L
ube2a.S ube3b.L ube3b.S upf3b.L upf3b.S usp9x.L usp9x.S wnk3.L wnk3.S zc4h2.L zc4h2.S zdhhc9.L zdhhc9.S zfx.L zfx.S

Disease: syndromic intellectual disability
An intellectual disability that is characterized by the presence of associated medical and behavioral sign and symptoms.
Identifier: DOID:0050888
Parent terms: is a intellectual disability
Child terms with annotated genes: syndromic X-linked intellectual disability (88); Pan-Chung-Bellen syndrome (2); Fliedner-Zweier syndrome (2); desmosterolosis (2); Ferguson-Bonni neurodevelopmental syndrome (2); impaired intellectual development and distinctive facial features with or without cardiac defects (2); neurodevelopmental disorder with midbrain and hindbrain malformations (2); developmental delay and seizures with or without movement abnormalities (2); intellectual disability-severe speech delay-mild dysmorphism syndrome (2); Pitt-Hopkins-like syndrome 2 (2); mega-corpus-callosum syndrome with cerebellar hypoplasia and cortical malformations (2); Kaufman oculocerebrofacial syndrome (2); Bosch-Boonstra-Schaaf optic atrophy syndrome (2); Tatton-Brown-Rahman syndrome (2); Martsolf Syndrome (1)
